Relations of Homo sapiens DNAI2 in curated interaction databases, through Pathway Commons

DNAI2 interacts with ABCF3 (BioGRID) [PMID 33961781]; ACTR8 (BioGRID) [PMID 33961781]; ANKLE2 (BioGRID) [PMID 33961781]; APAF1 (BioGRID) [PMID 33961781]; ARAP3 (BioGRID) [PMID 33961781]; ARMC6 (BioGRID) [PMID 33961781]; BANP (BioGRID) [PMID 33961781]; BRAT1 (BioGRID) [PMID 33961781]; CAMKK2 (BioGRID) [PMID 33961781]; CCND1 (BioGRID) [PMID 33961781]; CCT2 (IntAct/BioGRID) [PMID 28514442, 33961781]; CCT3 (IntAct/BioGRID) [PMID 28514442, 33961781]; CCT4 (IntAct/BioGRID) [PMID 28514442, 33961781]; CCT5 (IntAct/BioGRID) [PMID 28514442, 33961781]; CCT6A (IntAct/BioGRID) [PMID 28514442, 33961781]; CCT6B (IntAct/BioGRID) [PMID 28514442, 33961781]; CCT7 (IntAct/BioGRID) [PMID 28514442, 33961781]; CCT8 (BioGRID) [PMID 33961781]; CCZ1 (BioGRID) [PMID 33961781]; CCZ1B (BioGRID) [PMID 33961781]; CDK11B (BioGRID) [PMID 33961781]; CHTF18 (BioGRID) [PMID 33961781]; CHUK (BioGRID) [PMID 33961781]; COASY (BioGRID) [PMID 33961781]; DHFR (BioGRID) [PMID 33961781].
DNAI2 interacts with DNAAF5 (BioGRID) [PMID 25232951, 33961781]; DSCC1 (BioGRID) [PMID 33961781]; DYNC2I2 (BioGRID) [PMID 33961781]; EIF2A (BioGRID) [PMID 33961781]; EIF2B4 (BioGRID) [PMID 33961781]; ERF (BioGRID) [PMID 33961781]; ETV3 (BioGRID) [PMID 33961781]; EYA1 (BioGRID) [PMID 33961781]; FAM83D (BioGRID) [PMID 33961781]; FANCA (BioGRID) [PMID 33961781]; FBXO7 (BioGRID) [PMID 33961781]; FER (BioGRID) [PMID 33961781]; FOXK1 (BioGRID) [PMID 33961781]; FOXK2 (BioGRID) [PMID 33961781]; FOXP4 (BioGRID) [PMID 33961781]; FPGS (BioGRID) [PMID 33961781]; GCN1 (BioGRID) [PMID 33961781]; INTS3 (BioGRID) [PMID 33961781]; IRF2BP1 (BioGRID) [PMID 33961781]; KIF22 (BioGRID) [PMID 33961781]; MAP2K2 (BioGRID) [PMID 33961781]; MAP2K3 (BioGRID) [PMID 33961781]; MAPRE2 (BioGRID) [PMID 33961781]; MYO1D (IntAct/BioGRID) [PMID 28514442]; NAB2 (BioGRID) [PMID 33961781].
DNAI2 interacts with NCAPD2 (BioGRID) [PMID 33961781]; NEDD1 (BioGRID) [PMID 33961781]; NLRP2 (BioGRID) [PMID 33961781]; OXSR1 (BioGRID) [PMID 33961781]; PAPOLG (BioGRID) [PMID 33961781]; PDXDC1 (BioGRID) [PMID 33961781]; PIK3R4 (BioGRID) [PMID 33961781]; POLD1 (BioGRID) [PMID 33961781]; PRIM1 (BioGRID) [PMID 33961781]; RAD17 (BioGRID) [PMID 33961781]; RAD50 (BioGRID) [PMID 33961781]; RAD51C (BioGRID) [PMID 33961781]; RBM14 (BioGRID) [PMID 33961781]; RFC5 (BioGRID) [PMID 33961781]; RGL3 (BioGRID) [PMID 33961781]; RIN1 (BioGRID) [PMID 33961781]; RPS6KA4 (BioGRID) [PMID 33961781]; RTKN (BioGRID) [PMID 33961781]; SMG8 (BioGRID) [PMID 33961781]; SQSTM1 (BioGRID) [PMID 25015291]; STIP1 (IntAct/BioGRID) [PMID 28514442, 33961781]; SYMPK (BioGRID) [PMID 33961781]; TCP1 (IntAct/BioGRID) [PMID 28514442, 33961781]; TONSL (BioGRID) [PMID 33961781]; TRIP12 (BioGRID) [PMID 33961781].
DNAI2 interacts with TSC2 (BioGRID) [PMID 33961781]; TTF2 (BioGRID) [PMID 33961781]; TUBB1 (BioGRID) [PMID 33961781]; ZNHIT2 (BioGRID) [PMID 33961781].